protein kinase A regulatory subunit binding (GO:0034237)
Homo sapiens, miEAA, GO Annotations indirect mature

microRNAs (411):
hsa-miR-4650-3p hsa-miR-6851-3p hsa-miR-450b-3p hsa-miR-7153-5p hsa-miR-769-3p hsa-miR-5698 hsa-miR-3929 hsa-miR-670-3p hsa-miR-3529-5p hsa-miR-302c-5p hsa-miR-6719-3p hsa-miR-3116 hsa-miR-4451 hsa-miR-548aq-3p hsa-miR-4526 hsa-miR-3690 hsa-miR-6832-5p hsa-miR-4284 hsa-miR-4294 hsa-miR-6811-3p hsa-miR-6514-3p hsa-miR-4286 hsa-miR-3619-5p hsa-miR-335-3p hsa-miR-6738-5p
hsa-miR-548bb-3p hsa-miR-3677-5p hsa-miR-5582-5p hsa-miR-7852-3p hsa-miR-153-5p hsa-miR-4677-5p hsa-miR-7113-3p hsa-miR-1250-3p hsa-miR-583 hsa-miR-8052 hsa-miR-3065-5p hsa-miR-6513-5p hsa-miR-3667-3p hsa-miR-761 hsa-miR-4747-3p hsa-miR-8064 hsa-miR-181c-5p hsa-miR-1180-3p hsa-miR-4261 hsa-miR-34a-5p hsa-miR-21-5p hsa-miR-6511a-5p hsa-miR-509-3-5p hsa-miR-539-5p hsa-miR-5586-3p
hsa-miR-298 hsa-miR-5093 hsa-miR-6754-3p hsa-miR-331-3p hsa-miR-4696 hsa-miR-451b hsa-miR-429 hsa-miR-4720-3p hsa-miR-3529-3p hsa-miR-6072 hsa-miR-8055 hsa-miR-379-5p hsa-miR-6728-5p hsa-miR-423-5p hsa-miR-548ae-5p hsa-miR-548o-5p hsa-miR-3614-3p hsa-miR-4515 hsa-miR-6730-3p hsa-miR-195-3p hsa-miR-3652 hsa-miR-744-3p hsa-miR-548ab hsa-miR-940 hsa-miR-193a-5p
hsa-miR-4762-5p hsa-miR-6889-5p hsa-miR-548bb-5p hsa-miR-877-5p hsa-miR-548ak hsa-miR-548aj-3p hsa-miR-3184-5p hsa-miR-4423-5p hsa-miR-9500 hsa-miR-3120-3p hsa-miR-19b-3p hsa-miR-6741-3p hsa-miR-6876-3p hsa-miR-548b-5p hsa-miR-378a-5p hsa-miR-5089-5p hsa-miR-1910-3p hsa-miR-1285-3p hsa-miR-455-3p hsa-miR-4753-3p hsa-miR-4687-3p hsa-miR-7703 hsa-miR-7156-5p hsa-miR-92b-3p hsa-miR-548am-3p
hsa-miR-6079 hsa-miR-3155a hsa-miR-548i hsa-miR-485-3p hsa-miR-507 hsa-miR-612 hsa-miR-4514 hsa-miR-22-3p hsa-miR-149-5p hsa-miR-526b-5p hsa-miR-192-5p hsa-miR-146b-5p hsa-miR-4699-3p hsa-miR-31-5p hsa-miR-4793-3p hsa-miR-1182 hsa-miR-3658 hsa-miR-96-3p hsa-miR-6777-5p hsa-miR-10a-5p hsa-miR-328-3p hsa-miR-186-5p hsa-miR-873-5p hsa-miR-548am-5p hsa-miR-183-5p
hsa-miR-146a-5p hsa-miR-4694-3p hsa-miR-4766-5p hsa-miR-200a-3p hsa-miR-6792-3p hsa-miR-4493 hsa-miR-3668 hsa-miR-559 hsa-let-7e-5p hsa-miR-383-3p hsa-miR-920 hsa-miR-4304 hsa-miR-4264 hsa-miR-6828-5p hsa-miR-4487 hsa-miR-4692 hsa-miR-16-2-3p hsa-miR-552-5p hsa-miR-6727-3p hsa-miR-25-3p hsa-miR-4690-5p hsa-miR-1252-3p hsa-miR-1827 hsa-miR-1238-3p hsa-miR-664b-3p
hsa-miR-579-3p hsa-miR-375-3p hsa-miR-3155b hsa-miR-4418 hsa-miR-5188 hsa-miR-548ap-5p hsa-miR-548c-5p hsa-miR-27a-3p hsa-miR-7856-5p hsa-miR-3613-3p hsa-miR-130b-5p hsa-miR-193b-5p hsa-miR-374b-5p hsa-miR-3650 hsa-miR-625-5p hsa-miR-671-5p hsa-miR-3187-5p hsa-miR-184 hsa-miR-942-5p hsa-miR-4458 hsa-miR-4649-3p hsa-miR-5088-3p hsa-miR-654-5p hsa-miR-216b-3p hsa-miR-7-5p
hsa-miR-759 hsa-miR-744-5p hsa-miR-656-3p hsa-miR-548h-5p hsa-miR-4722-3p hsa-miR-1303 hsa-miR-6126 hsa-miR-508-5p hsa-miR-125a-3p hsa-miR-6891-3p hsa-miR-4424 hsa-miR-876-5p hsa-miR-6849-3p hsa-miR-1248 hsa-let-7i-5p hsa-miR-548n hsa-miR-5696 hsa-miR-367-5p hsa-miR-3614-5p hsa-miR-122-5p hsa-miR-425-5p hsa-miR-193b-3p hsa-miR-4438 hsa-miR-588 hsa-miR-6812-3p
hsa-miR-20a-5p hsa-miR-548at-5p hsa-miR-4701-5p hsa-miR-1914-3p hsa-miR-643 hsa-miR-424-3p hsa-miR-4668-5p hsa-miR-4695-3p hsa-miR-495-5p hsa-miR-548d-3p hsa-miR-24-3p hsa-miR-766-3p hsa-miR-18a-5p hsa-miR-200b-3p hsa-miR-3660 hsa-miR-4781-3p hsa-miR-484 hsa-miR-548ar-5p hsa-miR-4691-5p hsa-miR-4652-5p hsa-miR-578 hsa-miR-4719 hsa-miR-542-5p hsa-miR-3199 hsa-miR-1276
hsa-miR-6749-3p hsa-miR-6883-3p hsa-miR-5680 hsa-miR-505-5p hsa-miR-3612 hsa-miR-524-5p hsa-miR-27b-5p hsa-miR-548ae-3p hsa-miR-4300 hsa-miR-10b-5p hsa-miR-522-3p hsa-miR-1304-3p hsa-miR-548z hsa-miR-1910-5p hsa-miR-548j-3p hsa-miR-222-3p hsa-miR-181d-5p hsa-miR-4755-3p hsa-miR-4311 hsa-miR-5189-5p hsa-miR-548d-5p hsa-miR-6499-3p hsa-miR-6512-3p hsa-miR-6073 hsa-miR-4746-3p
hsa-let-7a-5p hsa-miR-4500 hsa-miR-98-5p hsa-miR-218-5p hsa-miR-6504-3p hsa-miR-4713-5p hsa-miR-1-3p hsa-miR-215-5p hsa-miR-224-3p hsa-miR-6077 hsa-miR-6501-5p hsa-miR-181a-5p hsa-miR-548ac hsa-miR-4797-5p hsa-miR-675-5p hsa-miR-6734-3p hsa-miR-548s hsa-miR-6770-5p hsa-miR-197-3p hsa-miR-590-3p hsa-miR-6720-5p hsa-miR-6866-3p hsa-miR-4524b-3p hsa-miR-4716-5p hsa-let-7b-5p
hsa-miR-19a-3p hsa-miR-155-5p hsa-miR-6752-3p hsa-miR-4430 hsa-miR-4474-3p hsa-miR-548a-5p hsa-miR-4638-3p hsa-miR-6721-5p hsa-miR-5591-5p hsa-miR-335-5p hsa-miR-1277-5p hsa-miR-6739-3p hsa-miR-32-5p hsa-miR-6832-3p hsa-miR-4804-3p hsa-miR-329-5p hsa-miR-142-3p hsa-miR-181b-5p hsa-miR-7151-3p hsa-miR-4524a-3p hsa-miR-7974 hsa-miR-4638-5p hsa-miR-626 hsa-miR-1267 hsa-miR-382-5p
hsa-miR-548ah-3p hsa-miR-5011-5p hsa-miR-214-3p hsa-miR-3187-3p hsa-miR-3606-5p hsa-miR-3167 hsa-miR-196b-5p hsa-miR-877-3p hsa-miR-133a-3p hsa-miR-552-3p hsa-miR-6744-3p hsa-miR-409-5p hsa-miR-4790-3p hsa-miR-205-5p hsa-miR-1307-3p hsa-miR-5787 hsa-miR-1228-3p hsa-miR-505-3p hsa-miR-3615 hsa-miR-6891-5p hsa-miR-504-3p hsa-miR-4435 hsa-miR-548as-5p hsa-miR-875-3p hsa-miR-204-5p
hsa-miR-3173-3p hsa-miR-629-3p hsa-miR-548au-5p hsa-miR-6809-3p hsa-miR-5003-3p hsa-miR-3671 hsa-miR-580-3p hsa-miR-3123 hsa-miR-548w hsa-miR-205-3p hsa-miR-6873-5p hsa-let-7f-5p hsa-miR-3610 hsa-miR-4757-5p hsa-miR-7106-3p hsa-miR-6726-5p hsa-miR-520d-5p hsa-miR-5194 hsa-let-7d-5p hsa-miR-5683 hsa-miR-1224-5p hsa-miR-6860 hsa-miR-4775 hsa-miR-939-5p hsa-miR-3622b-5p
hsa-miR-4466 hsa-miR-7977 hsa-miR-6847-3p hsa-miR-412-3p hsa-miR-627-3p hsa-miR-4273 hsa-miR-605-3p hsa-miR-8057 hsa-miR-6083 hsa-miR-4695-5p hsa-miR-188-5p hsa-miR-141-5p hsa-miR-1257 hsa-miR-214-5p hsa-miR-6728-3p hsa-miR-548ay-5p hsa-miR-6505-5p hsa-miR-548y hsa-miR-887-5p hsa-miR-5197-5p hsa-miR-557 hsa-miR-483-5p hsa-miR-4478 hsa-miR-1343-5p hsa-miR-17-5p
hsa-let-7c-5p hsa-miR-6734-5p hsa-miR-3692-3p hsa-let-7g-5p hsa-miR-374a-5p hsa-miR-548h-3p hsa-miR-548ad-5p hsa-miR-124-3p hsa-miR-509-5p hsa-miR-129-5p hsa-miR-3121-3p hsa-miR-607 hsa-miR-411-5p hsa-miR-4505 hsa-miR-548aq-5p hsa-miR-190a-3p hsa-miR-92a-3p hsa-miR-3944-5p hsa-miR-548j-5p hsa-miR-1253 hsa-miR-541-3p hsa-miR-143-5p hsa-miR-548x-3p hsa-miR-26b-5p hsa-miR-3925-5p
hsa-miR-365a-3p hsa-miR-6842-3p hsa-miR-650 hsa-miR-202-3p hsa-miR-4279 hsa-miR-203b-3p hsa-miR-6818-5p hsa-miR-4512 hsa-miR-6807-3p hsa-miR-217-5p hsa-miR-615-3p
